# leukocyte activation involved in immune response

Organism: Canis lupus familiaris
Source: Gene Ontology annotations
Aspect: biological process
Evidence codes: IEA electronic annotation

A change in morphology and behavior of a leukocyte resulting from exposure to a specific antigen, mitogen, cytokine, cellular ligand, or soluble factor, leading to the initiation or perpetuation of an immune response.

Genes annotated directly (3):
- IL2 (interleukin 2): involved in, IEA
- RAB44 (RAB44, member RAS oncogene family): involved in, IEA
- SYK (spleen associated tyrosine kinase): involved in, IEA

Further genes annotated to more specific terms (82):
- A0A8I3Q0X8
- A0A8I3Q4C9
- ANXA3 (annexin A3)
- BATF (basic leucine zipper ATF-like transcription factor)
- C17orf99
- CCL3 (chemokine (C-C motif) ligand 3)
- CD180 (CD180 molecule)
- CD19 (CD19 molecule)
- CD244 (CD244 molecule)
- CD40LG (CD40 ligand)
- CD74 (CD74 molecule)
- CORO1A (coronin 1A)
- CX3CR1 (C-X3-C motif chemokine receptor 1)
- DNASE1 (deoxyribonuclease 1)
- DNASE1L3 (deoxyribonuclease 1L3)
- DOCK10 (dedicator of cytokinesis 10)
- DOCK11 (dedicator of cytokinesis 11)
- DOCK2 (dedicator of cytokinesis 2)
- DYSF (dysferlin)
- ENTPD7 (ectonucleoside triphosphate diphosphohydrolase 7)
- EOMES (eomesodermin)
- EXOSC6 (exosome component 6)
- F2RL1 (F2R like trypsin receptor 1)
- FCER1G (Fc epsilon receptor Ig)
- GAPT (GRB2 binding adaptor protein, transmembrane)
- GATA3 (GATA binding protein 3)
- GNAI1 (G protein subunit alpha i1)
- GNAQ (G protein subunit alpha q)
- GPR15LG (G protein-coupled receptor 15 ligand)
- GPR183 (G protein-coupled receptor 183)
- GRP (gastrin releasing peptide)
- HAVCR2 (hepatitis A virus cellular receptor 2)
- HMGB1 (high mobility group box 1)
- IFI35 (interferon induced protein 35)
- IFNA5 (interferon, alpha 5)
- IFNG (interferon gamma)
- IL21 (interleukin 21)
- IL6 (interleukin 6)
- ITGAL (integrin subunit alpha L)
- KARS1 (lysyl-tRNA synthetase 1)
- KIT (KIT proto-oncogene, receptor tyrosine kinase)
- KMT2A (lysine methyltransferase 2A)
- LBP (lipopolysaccharide binding protein)
- LFNG (LFNG O-fucosylpeptide 3-beta-N-acetylglucosaminyltransferase)
- LOC100683045 (interferon alpha-1/2)
- LOC100683567 (interferon alpha-1/2-like)
- LOC100686162 (interferon alpha-2-like)
- LOC119876809 (interferon alpha-1/2)
- LOC611406 (interferon alpha-1/2-like)
- LY9 (lymphocyte antigen 9)
- MEN1 (menin 1)
- MTOR (mechanistic target of rapamycin kinase)
- NFKBIZ (NFKB inhibitor zeta)
- NMI (N-myc and STAT interactor)
- NOTCH2 (notch receptor 2)
- NR4A3 (nuclear receptor subfamily 4 group A member 3)
- O97945
- P81255
- PLCG2 (phospholipase C gamma 2)
- PLXNA1 (plexin A1)
- PTK2B (protein tyrosine kinase 2 beta)
- PYCARD (PYD and CARD domain containing)
- SANBR (SANT and BTB domain regulator of CSR)
- SBNO2 (strawberry notch homolog 2)
- SCN11A (sodium voltage-gated channel alpha subunit 11)
- SEMA4A (semaphorin 4A)
- SEMA6D (semaphorin 6D)
- SLAMF1 (signaling lymphocytic activation molecule family member 1)
- SLC18A2 (solute carrier family 18 member A2)
- SNAP23 (synaptosome associated protein 23)
- SPI1 (Spi-1 proto-oncogene)
- ST3GAL1 (ST3 beta-galactoside alpha-2,3-sialyltransferase 1)
- STAT4 (signal transducer and activator of transcription 4)
- STX11 (syntaxin 11)
- STXBP2 (syntaxin binding protein 2)
- STXBP3 (syntaxin binding protein 3)
- TBX21 (T-box transcription factor 21)
- TMEM98 (transmembrane protein 98)
- TNF (tumor necrosis factor)
- TNFSF18 (TNF superfamily member 18)
- TREM2 (triggering receptor expressed on myeloid cells 2)
- TYROBP (transmembrane immune signaling adaptor TYROBP)

Identifier: GO:0002366
Parent terms: is a cell activation involved in immune response; is a leukocyte activation
Child terms with annotated genes: myeloid cell activation involved in immune response (34); basophil activation involved in immune response (1); macrophage activation involved in immune response (13); lymphocyte activation involved in immune response (53)
